# mitochondrial membrane organization (GO:0007006)

Organism: Caenorhabditis elegans
Source: WormEnrichr library Coexpression Predicted GO Biological Process 2018
Set type: genes predicted for the term from their co-expression with genes already linked to it

Genes (200):
cysl-4 gcy-2 scrm-5 wht-4 spe-8 R05H5.4 dhhc-6 hrdl-1 spe-17 snf-5 C14A4.13 F25F2.1 tag-344 msp-77 clp-6 C18H7.4 C49C8.1 T05F1.8 abt-1 F53C3.1 F37A4.5 T12C9.7 C55C3.4 ttbk-8.2 inx-14
F33D11.7 air-1 C34B2.3 gskl-2 cdc-25.4 K07A3.3 asb-1 scrm-7 snf-9 cgt-3 F41G3.5 ncr-2 kin-21 ZK973.1 dhhc-12 F26A1.3 spe-5 ZK354.6 C56G2.5 Y69F12A.1 K06H7.8 nkb-2 spe-21 pck-3 D2024.1
spe-12 H05L14.1 zipt-7.1 ZK507.1 sulp-6 sqv-7 pas-2 Y39G8C.2 M7.7 wht-5 Y106G6E.1 F59A3.8 F38E1.3 dvc-1 C27A7.5 syp-2 C25A8.5 B0524.2 C10G11.8 K09E4.1 kin-24 R13H9.6 C55B7.10 msp-38 F21F3.2
snf-10 snf-7 M05D6.1 R10D12.10 ZK507.3 spe-6 cyc-2.2 C05C12.1 spe-41 glna-3 ZK622.1 F23C8.8 C27D6.11 T19D12.5 spe-4 C08F8.6 gsp-3 rnh-1.1 W03G9.5 F57B9.8 ttbk-2.1 snf-2 spe-55 gsp-4 C50F4.10
Y69E1A.3 F26E4.5 cyb-2.2 F22B3.8 marc-2 B0218.5 W02B12.12 mib-1 gen-1 T21G5.1 W01B6.5 T05C12.1 rpn-6.2 erl-1 T15B12.2 alg-4 mex-6 F35C11.3 alg-3 glo-4 scrm-8 gna-2 kin-26 fis-1 twk-37
ZC581.7 C35E7.10 D2045.5 ZK970.8 C56A3.8 cpb-1 F32B4.2 elo-7 acl-13 spn-4 uggt-2 wht-6 spe-15 Y38H8A.4 C27D8.1 elo-8 C28F5.4 acdh-8 spe-10 C06A8.6 catp-4 C09D4.3 ZK666.8 plk-2 cas-2
abt-5 rpt-1 F26A1.4 his-70 W06F12.3 ttbk-8.1 T25B9.4 K11C4.1 C28A5.6 frk-1 cpb-2 T06C10.3 C04B4.2 F36H12.9 tag-191 clp-3 wht-8 T05A7.6 fer-1 Y43C5B.2 scrm-6 marc-1 T11F8.4 R11E3.1 T25B9.5
cbs-2 kin-5 ctns-1 C02G6.2 tag-314 ttbk-2.2 Y116A8C.24 him-3 K09B11.5 C33F10.12 ZK354.2 srdf-3 ZK945.8 Y52D5A.2 F23C8.7 hop-1 fog-3 ZC581.2 F56F4.3 C14C10.1 F59A6.4 fecl-1 B0207.7 rpn-5 spe-19
